lymphoma
Xenopus laevis, Alliance of Genome Resources disease annotations

A hematologic cancer that affects lymphocytes that reside in the lymphatic system and in blood-forming organs.

Identifier: DOID:0060058
Synonyms: germinoblastic sarcoma; germinoblastic sarcomas; germinoblastoma; germinoblastomas; lymphoid cancer; lymphomas
Parent terms: is a lymphatic system cancer; is a lymphoproliferative syndrome; is a hematologic cancer; is a Neoplasms by Histologic Type
Child terms with annotated genes: non-Hodgkin lymphoma (235); B-cell acute lymphoblastic leukemia (64); lymphoid leukemia (194); chronic lymphocytic leukemia (18); testicular lymphoma (2); central nervous system lymphoma (6); Hodgkin's lymphoma (16); gastrointestinal lymphoma (2)
Further genes annotated only to more specific terms: 314
Evidence codes: IEA electronic annotation

Associated genes (11):
- malt1.L (MALT1 paracaspase L homeolog): implicated via orthology, IEA based on MALT1 (Hsa)
- rela.S (RELA proto-oncogene, NF-kB subunit S homeolog): implicated via orthology, IEA based on RELA (Hsa)
- chd4.L (chromodomain helicase DNA binding protein 4 L homeolog): implicated via orthology, IEA based on CHD4 (Hsa)
- chd4.S (chromodomain helicase DNA binding protein 4 S homeolog): implicated via orthology, IEA based on CHD4 (Hsa)
- malt1.S (MALT1 paracaspase S homeolog): implicated via orthology, IEA based on MALT1 (Hsa)
- stat5b.L (signal transducer and activator of transcription 5B L homeolog): implicated via orthology, IEA based on STAT5B (Hsa)
- rela.L (RELA proto-oncogene, NF-kB subunit L homeolog): implicated via orthology, IEA based on RELA (Hsa)
- pafah1b2.L (platelet activating factor acetylhydrolase 1b catalytic subunit 2 L homeolog): implicated via orthology, IEA based on PAFAH1B2 (Hsa)
- mad1l1.L (mitotic arrest deficient 1 like 1 L homeolog): implicated via orthology, IEA based on MAD1L1 (Hsa)
- stat5b.S (signal transducer and activator of transcription 5B S homeolog): implicated via orthology, IEA based on STAT5B (Hsa)
- pafah1b2.S (platelet activating factor acetylhydrolase 1b catalytic subunit 2 S homeolog): implicated via orthology, IEA based on PAFAH1B2 (Hsa)
